Adult-Onset Dystonias
Homo sapiens, DisGeNET, curated associations

UMLS: C0752197
Class: Disease or Syndrome

Associated genes (7):
- TOR1A (torsin family 1 member A): score 0.31; CTD; 1 papers
- GNAL (G protein subunit alpha L): score 0.31; CTD; 1 papers
- GLRA1 (glycine receptor alpha 1): score 0.30; CTD; 1 papers
- ALDH5A1 (aldehyde dehydrogenase 5 family member A1): score 0.30; CTD; 1 papers
- PRKRA (protein activator of interferon induced protein kinase EIF2AK2): score 0.30; CTD; 1 papers
- KMT2B (lysine methyltransferase 2B): score 0.30; CTD; 0 papers
- THAP1 (THAP domain containing 1): score 0.30; CTD; 1 papers
